# U11/U12 snRNP

Organism: Drosophila melanogaster
Source: Gene Ontology annotations
Aspect: cellular component
Evidence codes: IDA direct assay; IEA electronic annotation

A ribonucleoprotein complex that is formed by the association of the U11 and U12 small nuclear ribonucleoproteins.

Genes annotated directly (8):
- CG12204 (uncharacterized protein): part of, IDA PMID:38837887
- CG1896 (uncharacterized protein): part of, IDA PMID:38837887
- CG31922 (uncharacterized protein): part of, IDA PMID:15210936; IDA PMID:38837887
- CG34313 (uncharacterized protein): part of, IDA PMID:38837887
- CG44249 (uncharacterized protein): part of, IDA PMID:15210936; IDA PMID:33154379; IDA PMID:38837887
- SmD2 (Small ribonucleoprotein particle protein SmD2): part of, IDA PMID:33154379; IEA
- snRNA:U11 (small nuclear RNA U11): part of, IDA PMID:15210936; IDA PMID:33154379; IDA PMID:38837887
- snRNA:U12 (small nuclear RNA U12): part of, IDA PMID:15210936; IDA PMID:33154379; IDA PMID:38837887

Identifier: GO:0034693
Synonyms: snRNP U11/U12
Parent terms: is a spliceosomal snRNP complex
